Compound: DUVELISIB
Species: Homo sapiens
Database: Probes & Drugs

Targets (9):
- ABCB11 (ATP binding cassette subfamily B member 11): biochemical pActivity 4.35
- HTR2A (5-hydroxytryptamine receptor 2A): cellular pActivity 4.75
- PDE3A (phosphodiesterase 3A): biochemical pActivity 4.78
- PIK3CA (phosphatidylinositol-4,5-bisphosphate 3-kinase catalytic subunit alpha): inhibitor; biochemical pActivity 5.8; cellular pActivity 6.15
- PIK3CB (phosphatidylinositol-4,5-bisphosphate 3-kinase catalytic subunit beta): biochemical pActivity 7.31; cellular pActivity 8.1
- PIK3CD (phosphatidylinositol-4,5-bisphosphate 3-kinase catalytic subunit delta): biochemical pActivity 7.01
- PIK3CG (phosphatidylinositol-4,5-bisphosphate 3-kinase catalytic subunit gamma): biochemical pActivity 7.01
- PIK3R1 (phosphoinositide-3-kinase regulatory subunit 1): biochemical pActivity 7.31; cellular pActivity 8.1
- TBXA2R (thromboxane A2 receptor): cellular pActivity 4.82
